Organism: Homo sapiens
Source: Enrichr library Reactome 2022
Set type: genes taking part in a curated pathway
Resource: https://reactome.org/download-data

Genes (23):
- ALPP (alkaline phosphatase, placental)
- AMY1A (amylase alpha 1A)
- AMY1B (amylase alpha 1B)
- AMY1C (amylase alpha 1C)
- AMY2A (amylase alpha 2A)
- AMY2B (amylase alpha 2B)
- CEL (carboxyl ester lipase)
- CHIA (chitinase acidic)
- CHIT1 (chitinase 1)
- CLPS (colipase)
- GUCA2A (guanylate cyclase activator 2A)
- GUCA2B (guanylate cyclase activator 2B)
- GUCY2C (guanylate cyclase 2C)
- LCT (lactase)
- LIPF (lipase F, gastric type)
- MGAM (maltase-glucoamylase)
- PIR (pirin)
- PMEL (premelanosome protein)
- PNLIP (pancreatic lipase)
- PNLIPRP1 (pancreatic lipase related protein 1)
- PNLIPRP2 (pancreatic lipase related protein 2 (gene/pseudogene))
- PNLIPRP3 (pancreatic lipase related protein 3)
- TREH (trehalase)

Gene set: Digestion R-HSA-8935690
